Organism: Mus musculus
Source: miEAA, GO Annotations mature

microRNAs (2):
- mmu-miR-155-5p
- mmu-miR-214-3p

microRNA set: nucleus (GO:0005634)
